Compound: ORPHENADRINE HYDROCHLORIDE
Species: Homo sapiens
Database: DGIdb

Targets (20):
- GRIN1 (glutamate ionotropic receptor NMDA type subunit 1): inhibitor; ChEMBL
- GRIN2A (glutamate ionotropic receptor NMDA type subunit 2A): inhibitor; ChEMBL
- GRIN2B (glutamate ionotropic receptor NMDA type subunit 2B): inhibitor; ChEMBL
- GRIN2C (glutamate ionotropic receptor NMDA type subunit 2C): inhibitor; ChEMBL
- GRIN2D (glutamate ionotropic receptor NMDA type subunit 2D): inhibitor; ChEMBL
- GRIN3A (glutamate ionotropic receptor NMDA type subunit 3A): inhibitor; ChEMBL
- GRIN3B (glutamate ionotropic receptor NMDA type subunit 3B): inhibitor; ChEMBL
- HRH1 (histamine receptor H1): inhibitor; ChEMBL
- KCNH2 (potassium voltage-gated channel subfamily H member 2): DTC
- SCN10A (sodium voltage-gated channel alpha subunit 10): blocker; ChEMBL
- SCN11A (sodium voltage-gated channel alpha subunit 11): blocker; ChEMBL
- SCN1A (sodium voltage-gated channel alpha subunit 1): blocker; ChEMBL
- SCN2A (sodium voltage-gated channel alpha subunit 2): blocker; ChEMBL
- SCN3A (sodium voltage-gated channel alpha subunit 3): blocker; ChEMBL
- SCN4A (sodium voltage-gated channel alpha subunit 4): blocker; ChEMBL
- SCN5A (sodium voltage-gated channel alpha subunit 5): blocker; ChEMBL
- SCN7A (sodium voltage-gated channel alpha subunit 7): blocker; ChEMBL
- SCN8A (sodium voltage-gated channel alpha subunit 8): blocker; ChEMBL
- SCN9A (sodium voltage-gated channel alpha subunit 9): blocker; ChEMBL
- SLC6A2 (solute carrier family 6 member 2): inhibitor; ChEMBL
